# MAFK (MAF bZIP transcription factor K)

Organism: Homo sapiens
Source: ChEA3, Enrichr query co-occurrence library
Content: the 300 genes that most often appear with the factor in gene lists submitted for enrichment analysis

Co-occurring genes (299):
MAFF, BHLHE40, EGR1, JUNB, ATF3, JUN, GADD45B, CDKN1A, FOS, KLF6, DUSP12, FOSL2, PPP1R15A, CSRNP1, CEBPB, NR4A1, HOOK2, MYC, ZFP36, PXDN, DUSP5, KLF4, BTG2, NCOA3, ERRFI1,
IER3, SDC4, CCN1, JUND, DDIT4, HBEGF, SOCS3, THBS1, TNFRSF12A, PIM3, LONP1, NFIL3, GDF15, FOSL1, GADD45A, RHOB, SQSTM1, TINAGL1, SGK1, FOSB, CCND1, IRF1, SERPINE1, DUSP6, IER2,
PHLDA1, NFKBIA, GADD45G, TNFAIP3, VEGFA, IRS2, PGAP3, HSPB1, TGM2, TXNIP, EPHA2, ARID5A, IFRD1, TRIB1, CEBPD, PLK3, SERTAD1, PLAUR, SLC2A1, CITED2, ETS2, HMOX1, PTP4A3, LMNA, ID3,
CCN2, SLC7A5, RUNX1, ZFP36L1, NFKBIZ, PFKFB3, DDIT3, IER5, BCL3, HHAT, ID1, PLEC, PRNP, NDRG1, AHNAK, TGIF1, PMEPA1, DUSP4, AURKB, PTGS2, UBC, KLF10, SIK1, GATD3, MT2A,
ADM, SMAD7, BTG1, SLC3A2, POLR1G, DLEC1, PLK2, MCL1, ICAM1, BCL6, ITM2C, NR4A2, TRAF3, SPHK1, KDM6B, CD44, DNPEP, STAT3, KLF2, ID2, ACTB, PKN1, PDPK1, CNTN1, DDR2,
FURIN, HOOK1, EMP1, TIMP3, FLNB, MYH9, SLC38A1, MIDN, KLF9, SMAD3, NEDD9, NFE2L2, SERPINB8, SMIM29, LDLR, EGR2, MKNK2, ELL2, ATF4, NFKB2, SPSB1, GEM, RARA, HECA, ANXA1,
MEF2D, CSRP1, ETS1, RGS2, ANGPTL4, VIM, MAP2K3, STAT1, NR1D1, NCOR2, MXD1, AKAP12, SLC38A2, NR4A3, EFNA2, ARID5B, LIF, MELTF, SLC25A21, TUBB6, ZC3H12A, LITAF, BCL2L1, LRIG1, PMAIP1,
PDGFA, HMGA1, RELB, DUSP8, CSTB, EPAS1, EIF1, ACTG1, ADAMTS1, BRIP1, TIPARP, CLIC4, CXCL10, NOCT, ITGA5, LGALS3, MAFB, TSC22D3, DUSP10, BIRC3, RND3, CD9, CELSR1, HSPA5, MRTFA,
IRF2BP2, IRF7, KLF5, PLPPR3, SLC20A1, JUP, TNFAIP2, ZYX, CAPN2, CSF1, UPP1, ARRDC3, NOTCH1, VSIG2, SBNO2, CCND2, PDE4B, MAP3K8, SLC25A25, TRIB3, SRXN1, S100A10, HIVEP2, SLC16A3, IGFBP3,
ENC1, ZFP36L2, METRNL, EHD1, EFHD2, NAMPT, TAGLN2, PDGFB, CLU, ST3GAL1, CXXC5, CHAC1, ANXA2, FASN, OSGIN1, RCAN1, CTDSP2, MAFG, BAG3, COL1A1, EGLN3, TUBB2A, STK40, NEAT1, EDN1,
TIMP2, COL4A1, FKBP5, STC2, COLEC11, IRAK2, RHBDF2, PIK3R1, KRT18, HERPUD1, TNFRSF1A, CAV1, CD55, FHL2, CXCL2, CCL2, ABCA1, JDP2, MYO1E, NPPC, CBX4, MYADM, NIBAN2, SOX9, GBP2,
FTH1, PRKCSH, NOL3, TENT5A, TXNRD1, NABP1, SKIL, ZBTB7A, IFIT3, PDK4, RELA, LFNG, GSN, PLPP3, AMOTL2, HSPA8, GCH1, S100A6, PTP4A1, COL4A2, PGF, SOX4, TGFB2, SMOX
